Gene list: amino acid transmembrane transport (GO:0003333)
Species: Saccharomyces cerevisiae
Database: YeastEnrichr library GO Biological Process 2018
Set type: genes annotated to a Gene Ontology biological process

Genes (9):
AVT1, AVT2, AVT3, AVT4, AVT5, AVT6, AVT7, MUP1, MUP3
